# Pim2 (Pim-2 proto-oncogene, serine/threonine kinase)

Organism: Homo sapiens
Source: KEA3, NetworKIN library
Content: substrates predicted by NetworKIN

Predicted substrates (26):
RAF1, CRK, GMIP, PIM2, EIF4EBP1, PRKCD, PTGS2, PAGR1, SEMA4B, STAT5A, NFKB2, MYC, CTNNA1, KHSRP, RAB13, BCLAF1, HNRNPUL1, FRAT1, BAD, EIF3C, BCL2L1, IKBKG, BATF, FOXO1, CBX5,
RANBP10
